protein localization to membrane
Dictyostelium discoideum, Gene Ontology annotations

A process in which a protein is transported to, or maintained in, a specific location in a membrane.

Identifier: GO:0072657
Synonyms: protein localisation in membrane; protein localization in membrane
Parent terms: is a intracellular protein localization; is a localization within membrane
Child terms with annotated genes: protein localization to nuclear inner membrane (3); protein import into peroxisome membrane (2); protein localization to plasma membrane (13); protein localization to Golgi membrane (2); protein localization to vacuolar membrane (1); protein localization to cleavage furrow (8)
Aspect: biological process
Evidence codes: IBA biological aspect of ancestor; IMP mutant phenotype

Genes annotated directly (3):
- myoG (unconventional myosin heavy chain): acts upstream of or within, IMP (has participant dagA; happens during response to cAMP; has participant pikA; happens during response to cAMP) PMID:20351273
- phg1b (TM9 protein B): acts upstream of or within, IMP (has input kil1) PMID:23301051 | involved in, IBA
- phg1a (TM9 protein A): acts upstream of or within, IMP (has input kil1) PMID:23301051 | involved in, IBA

Genes annotated directly: involved in, IBA (4):
- DDB_G0269328 (hypothetical protein)
- DDB_G0282729 (hypothetical protein)
- phg1c (TM9 protein C)
- nmt (glycylpeptide N-tetradecanoyltransferase)

Further genes annotated to more specific terms (29):
icpA, nup54, aprA, ctxA, arrL, epnA, dlpB, kif12, cfaD, dlpA, pex19, DDB_G0269546, vps35, phlp1, arl5, nup155, nsfA, DDB_G0282939, arfrp1, gapA, rab11A, DDB_G0269368, DDB_G0279045, dymA, DDB_G0290359,
DDB_G0278793, I6KA, rab7A, pex3
